Organism: Homo sapiens
Source: Enrichr library Rummagene signatures
Set type: gene sets mined from supplementary tables of open-access papers
Resource: https://rummagene.com/

Labelled down (14):
USP49 USP2 DUSP4 USP53 DUSP1 DUSP9 DUSP26 USP5 USP44 USP29 DUSP18 USP26 USP21 DUSP15

Gene set: PMC7933275-41419 2021 3517 MOESM1 ESM.docx-3-Down-regulated DUBs P 0 05 hBMSC Of Osteoporosis Patients 79 94 Years Old
Study: PMC7933275
